# Reston ebolavirus matrix protein (gene: VP40)

Organism: Homo sapiens
Source: Enrichr library Virus-Host PPI P-HIPSTer 2020
Set type: human proteins that interact, or are predicted to interact, with a virus or viral protein
Resource: http://phipster.org/

Genes (11):
- CDK2 (cyclin dependent kinase 2)
- EZR (ezrin)
- FN1 (fibronectin 1)
- GRB2 (growth factor receptor bound protein 2)
- TRIB3 (tribbles pseudokinase 3)
- YWHAB (tyrosine 3-monooxygenase/tryptophan 5-monooxygenase activation protein beta)
- YWHAE (tyrosine 3-monooxygenase/tryptophan 5-monooxygenase activation protein epsilon)
- YWHAG (tyrosine 3-monooxygenase/tryptophan 5-monooxygenase activation protein gamma)
- YWHAH (tyrosine 3-monooxygenase/tryptophan 5-monooxygenase activation protein eta)
- YWHAQ (tyrosine 3-monooxygenase/tryptophan 5-monooxygenase activation protein theta)
- YWHAZ (tyrosine 3-monooxygenase/tryptophan 5-monooxygenase activation protein zeta)
